microRNA set: regulation of extrinsic apoptotic signaling pathway (GO:2001236)
Species: Homo sapiens
Database: miEAA, GO Annotations indirect mature

microRNAs (180):
hsa-miR-181a-5p, hsa-miR-7843-5p, hsa-miR-200c-5p, hsa-miR-6884-5p, hsa-miR-485-5p, hsa-miR-6086, hsa-miR-1207-5p, hsa-miR-382-3p, hsa-miR-4649-3p, hsa-miR-3152-5p, hsa-miR-361-3p, hsa-miR-6124, hsa-miR-6807-5p, hsa-miR-1238-5p, hsa-miR-7112-3p, hsa-miR-4264, hsa-miR-6501-5p, hsa-miR-4803, hsa-miR-4668-3p, hsa-miR-3160-3p, hsa-miR-769-5p, hsa-miR-4745-5p, hsa-miR-6893-5p, hsa-miR-190a-3p, hsa-miR-8063,
hsa-miR-98-5p, hsa-miR-1827, hsa-miR-4524b-5p, hsa-miR-570-3p, hsa-miR-4436b-3p, hsa-miR-519d-5p, hsa-miR-3619-5p, hsa-miR-3685, hsa-miR-646, hsa-miR-6503-5p, hsa-miR-6808-5p, hsa-miR-3714, hsa-miR-1277-5p, hsa-miR-765, hsa-miR-31-3p, hsa-miR-6835-3p, hsa-miR-6894-5p, hsa-miR-3202, hsa-miR-4768-3p, hsa-miR-4533, hsa-miR-302a-5p, hsa-miR-6733-3p, hsa-miR-6836-3p, hsa-miR-3665, hsa-miR-6791-3p,
hsa-miR-4679, hsa-miR-4527, hsa-miR-4774-3p, hsa-miR-375-3p, hsa-miR-4796-5p, hsa-miR-16-5p, hsa-miR-4722-5p, hsa-miR-4677-3p, hsa-miR-215-3p, hsa-miR-4781-3p, hsa-miR-378a-3p, hsa-miR-4291, hsa-miR-6778-3p, hsa-miR-4329, hsa-miR-3191-5p, hsa-miR-214-3p, hsa-miR-6077, hsa-miR-2467-3p, hsa-miR-146a-3p, hsa-miR-4257, hsa-miR-6514-3p, hsa-miR-4457, hsa-miR-4635, hsa-miR-6761-5p, hsa-miR-6735-5p,
hsa-miR-301b-5p, hsa-miR-4303, hsa-miR-384, hsa-miR-503-5p, hsa-miR-4276, hsa-miR-890, hsa-miR-3145-5p, hsa-miR-6721-5p, hsa-miR-3976, hsa-miR-4251, hsa-miR-539-5p, hsa-miR-605-3p, hsa-miR-558, hsa-miR-4711-3p, hsa-miR-195-5p, hsa-miR-3148, hsa-miR-4653-5p, hsa-miR-6880-5p, hsa-miR-6746-5p, hsa-miR-26a-2-3p, hsa-miR-8069, hsa-miR-6870-3p, hsa-miR-5690, hsa-miR-15b-5p, hsa-miR-548e-5p,
hsa-miR-6894-3p, hsa-miR-26b-5p, hsa-miR-654-3p, hsa-miR-483-5p, hsa-miR-940, hsa-miR-497-5p, hsa-miR-24-3p, hsa-miR-744-3p, hsa-miR-6879-5p, hsa-miR-455-3p, hsa-miR-365a-3p, hsa-miR-7-5p, hsa-miR-3921, hsa-miR-329-5p, hsa-miR-136-3p, hsa-miR-922, hsa-miR-1276, hsa-miR-4763-3p, hsa-miR-5011-5p, hsa-miR-1910-3p, hsa-miR-3116, hsa-miR-6854-5p, hsa-miR-136-5p, hsa-miR-4423-5p, hsa-miR-4632-5p,
hsa-miR-665, hsa-miR-4478, hsa-miR-7107-3p, hsa-miR-3064-3p, hsa-miR-483-3p, hsa-miR-6838-5p, hsa-miR-761, hsa-miR-370-3p, hsa-miR-7162-3p, hsa-miR-6773-3p, hsa-miR-320e, hsa-miR-4524a-5p, hsa-miR-1910-5p, hsa-miR-3978, hsa-miR-3663-5p, hsa-miR-3616-3p, hsa-miR-6516-5p, hsa-miR-4476, hsa-miR-6753-3p, hsa-miR-7154-3p, hsa-miR-365b-3p, hsa-miR-744-5p, hsa-miR-4763-5p, hsa-miR-4758-5p, hsa-miR-3929,
hsa-miR-550a-3p, hsa-miR-5196-3p, hsa-miR-6511a-5p, hsa-miR-26a-1-3p, hsa-miR-377-5p, hsa-miR-6499-3p, hsa-miR-3670, hsa-miR-643, hsa-miR-18a-3p, hsa-miR-15a-5p, hsa-miR-6829-3p, hsa-miR-6505-5p, hsa-miR-6893-3p, hsa-miR-624-3p, hsa-miR-7160-5p, hsa-miR-424-5p, hsa-miR-6131, hsa-miR-4487, hsa-miR-4481, hsa-miR-301a-5p, hsa-miR-4793-5p, hsa-miR-766-5p, hsa-miR-4302, hsa-miR-125a-5p, hsa-miR-7847-3p,
hsa-miR-8087, hsa-miR-6876-5p, hsa-miR-668-3p, hsa-miR-6890-3p, hsa-miR-1251-3p
